# PSMD3

Organism: Homo sapiens
Source: miEAA, miRTarBase mature

microRNAs (44):
- hsa-miR-92b-3p
- hsa-miR-6860
- hsa-miR-1343-5p
- hsa-miR-4763-3p
- hsa-miR-378a-5p
- hsa-miR-765
- hsa-miR-181d-3p
- hsa-miR-92a-3p
- hsa-miR-1207-5p
- hsa-miR-5787
- hsa-miR-1909-3p
- hsa-miR-5189-5p
- hsa-miR-186-5p
- hsa-miR-8089
- hsa-miR-6825-5p
- hsa-miR-4667-5p
- hsa-miR-4505
- hsa-miR-6721-5p
- hsa-miR-4700-5p
- hsa-miR-1276
- hsa-miR-6814-5p
- hsa-miR-1285-3p
- hsa-miR-3187-5p
- hsa-miR-6794-5p
- hsa-miR-6791-5p
- hsa-miR-939-5p
- hsa-miR-625-5p
- hsa-miR-3175
- hsa-miR-4292
- hsa-miR-4731-5p
- hsa-miR-6739-5p
- hsa-miR-224-5p
- hsa-miR-3153
- hsa-miR-3150a-3p
- hsa-miR-612
- hsa-miR-7106-5p
- hsa-miR-6859-3p
- hsa-miR-6733-5p
- hsa-miR-6722-3p
- hsa-miR-4716-3p
- hsa-miR-6763-5p
- hsa-miR-939-3p
- hsa-miR-769-5p
- hsa-miR-760
